Organism: Mus musculus
Source: Gene Ontology annotations
Aspect: molecular function
Evidence codes: IBA biological aspect of ancestor; IEA electronic annotation; IMP mutant phenotype; ISO sequence orthology; ISS sequence or structural similarity

Genes annotated directly (1):
- Sms: enables, IMP (part of spermine biosynthetic process) PMID:15459188; IEA; ISS; IBA; 2 more

GO term: spermine synthase activity
Catalysis of the reaction: S-adenosylmethioninamine + spermidine = 5'-methylthioadenosine + spermine.
Identifier: GO:0016768
Parent terms: is a transferase activity, transferring alkyl or aryl (other than methyl) groups
